# KIR3DL2

Organism: Homo sapiens
Source: Enrichr library BioPlex 2017
Set type: proteins that physically interact with the named protein or belong to its complex
Resource: http://bioplex.hms.harvard.edu/

Genes (19):
ACVR2B, ARB2A, ATRIP, CISD2, FAM114A2, FBXO38, GLMN, IVD, KCTD10, LRP12, METTL15, PDLIM4, PLXNA2, SLC27A3, ST7L, TMEM132A, TMEM214, TRIM13, UFSP2
